# aldehyde dehydrogenase (NADP+) activity

Organism: Homo sapiens
Source: Gene Ontology annotations
Aspect: molecular function
Evidence codes: IEA electronic annotation

Catalysis of the reaction: an aldehyde + NADP+ + H2O = an acid + NADPH + H+.

Genes annotated directly (2):
- RDH11 (retinol dehydrogenase 11): enables, IEA
- ALDH3B1 (aldehyde dehydrogenase 3 family member B1): enables, IEA

Further genes annotated to more specific terms (1):
ALDH3A1

Identifier: GO:0033721
Parent terms: is a aldehyde dehydrogenase [NAD(P)+] activity
Child terms with annotated genes: benzaldehyde dehydrogenase (NADP+) activity (2)
